T67-Small-Intestine Male 4W
Rattus norvegicus, Enrichr library MoTrPAC 2023

Set type: genes responding to endurance training in rat tissues
Resource: https://motrpac-data.org/

Up-regulated or higher (8):
- Gsto2 (glutathione S-transferase omega 2)
- AABR07017626.1
- Gdf1 (growth differentiation factor 1)
- Dcun1d2 (defective in cullin neddylation 1 domain containing 2)
- Hdac6 (histone deacetylase 6)
- AABR07016428.1
- AABR07051716.1
- Cpne1 (copine 1)

Down-regulated or lower (5):
AABR07027451.1, Fam131a, Map3k7, Phyhip, Ptp4a1
